Organism: Sus scrofa
Source: miEAA, miRBase Seed family mature

microRNAs (1):
ssc-miR-7141-3p

microRNA set: CUUAACG
